regulation of mitochondrial membrane permeability involved in programmed necrotic cell death
Drosophila melanogaster, Gene Ontology annotations

Any regulation of mitochondrial membrane permeability that is involved in programmed necrotic cell death.

Identifier: GO:1902445
Synonyms: regulation of transport across mitochondrial membrane involved in programmed necrotic cell death
Parent terms: is a regulation of mitochondrial membrane permeability; part of programmed necrotic cell death
Aspect: biological process
Evidence codes: ISS sequence or structural similarity

Genes annotated directly (1):
- CG14130 (uncharacterized protein): involved in, ISS
